Organism: Homo sapiens
Source: ChEA3 tissue library, lung
Content: genes co-expressed with the factor in samples of this tissue

Co-expressed genes (300):
RP11-257K9.8, RPL7AP10, ANKRD23, MRPS5, NEK2, RPUSD2, BRCC3, ERVMER34-1, ZNF580, RPSA2, SLC4A1APP1, HSPE1P27, PIWIL2, CTD-2014N11.1, TUSC3, NDST4, MAGEB3, BNIP3P1, RPL9P28, SSX7, PTPN23, ZNF774, HNRNPA1P3, NDUFV1, TMED5,
NUCLEOLINP1, AASDH, METTL15, CD160, ANKRD13B, ZNF530, SEMA5A, KLHL42, AC004129.9, DONSON, CDIN1, AC093698.1, METTL17, DNAJC27, GPATCH8, NAA35, RP11-33O4.2, SS18L1, PCGF1, SCAMP1, PTAR1, TYW2, CSK, GPX6, DPH7,
RP11-627K11.1, QSOX2, POLR1B, KLHL32, KCNQ5, ODCP, NAXD, NCAPD3, TMEM126B, DHRS4L1, STIL, DHX8, ODR4, CEP85, DMKN, MUS81, DLGAP5, B3GALNT2, PKD2L2, SMG5, DDX31, CAD, RELA, ZSWIM3, RNF220,
FANCG, SMPD4, MTX1, EZH2, NUP85, CTPS1, RAD54L, LRRN3, NAA25, RP11-22B23.1, NOL11, RBM48, KIFC1, UTP14A, CDK8, PPAT, PDCD11, GFM1, C8orf33, AC012454.4, FANCA, SUPT16H, RPL35P5, TRMT61A, LRRC43,
MRTO4, IQGAP3, AARSD1, POLR3A, CIAO1, SNRNP200, SMAGP, AJM1, SNAPC5, POLR3F, NAA40, MSH2, TEX19, PPAN, CPSF4, BUB1, FAM53A, DHX34, NOC2L, WDHD1, ZW10, PAICS, NUP205, NDOR1, AFG3L2,
UFSP1, TRIM37, GOLIM4, TBCCD1, SPIN3, NOP2, RNF222, KIF2C, NLE1, MYBBP1A, FBXO41, NCAPH, TICRR, ELAC2, NAT10, DDX11, SUV39H2, PIDD1, KIF22, CDCA8, DDX27, FASTKD4, NUF2, GTSE1, TTPA,
SRSF1, CDC25A, PLK4, ASB6, BUB1B, CENPO, CDCA3, CCDC137, HJURP, FXR2, NSUN2, ESPL1, CATIP, UCK2, AC093838.4, CTD-2290C23.2, RACGAP1, SMYD5, VARS1, CCT3, AP1AR, CLK2, DNAJA3, POMT2, GART,
DHX33, RRP9, MCM3, PCYOX1, PUS7, XPO5, PPFIA3, DND1, USP21, CDC20, IPO4, NUSAP1, POLD1, SNAPC4, DIABLO, RFC3, NCAPG2, THOP1, ZNF300, MELK, PLEKHG4, TXNRD2, SPAG5, SLC5A6, RP5-1198O20.5,
TRAP1, BRAT1, SLC7A1, UBE2T, TROAP, RFC5, CDCA2, CDCA5, HGS, RNF7, WDR4, TRMT5, CBX8, MYO19, ZNF142, POLR2B, MARS1, TRMT1, DVL2, CLNS1A, TTLL4, PFAS, CIP2A, TOP3B, SMARCAD1,
TMEM177, MCM7, URB2, NUCLEOLIN, HBD, PUS1, EXOSC2, KLHL17, ZBTB9, ANAPC1, UBAP2L, GPATCH1, BRIX1, PDSS1, ZNF518B, NUP88, TPX2, ZRSR2, ANP32E, DBF4, INCENP, NEMP1, MAPK12, LSG1, ARHGEF39,
DEPDC1B, NUP188, CHTF18, RGR, ZNF282, FLAD1, RP11-262H14.5, LRPPRC, UHRF1, CKS1B, RAD51AP1, PLK1, TWNK, CSTF3, ACTL6A, SNRPA, TCERG1, NUP93, DNAJC11, DHX37, SLC25A13, GPS1, CCT4, TCOF1, SRPK1,
HNRNPC, HDGF, FAM133DP, POLR3C, FBF1, UBE2S, SMARCD1, FBXO5, CDC45, STRBP, DCUN1D5, HNRNPAB, UBE2O, SLC6A11, CHAC2, PRIM1, TMCO6, ZNF775, RPS21, EED, MRPS27, CEP131, TONSL, METTL3, EIF2B5

Transcription factor: ZNF202 (zinc finger protein 202)
